# PMC3050939__F3

Organism: Homo sapiens
Source: Harmonizome dataset PFOCR Pathway Figure Associations 2023
Set type: pathway

Host Defense against Viral Infection Involves Interferon Mediated Down-Regulation of Sterol Biosynthesis (Pathway Figure Optical Character Recognition, )

Genes (13):
- DHCR7 (7-dehydrocholesterol reductase)
- FDFT1 (farnesyl-diphosphate farnesyltransferase 1)
- FDPS (farnesyl diphosphate synthase)
- GGPS1 (geranylgeranyl diphosphate synthase 1)
- HMGCR (3-hydroxy-3-methylglutaryl-CoA reductase)
- HMGCS1 (3-hydroxy-3-methylglutaryl-CoA synthase 1)
- IDI1 (isopentenyl-diphosphate delta isomerase 1)
- KLHL27 (kelch like family member 27)
- MVD (mevalonate diphosphate decarboxylase)
- MVK (mevalonate kinase)
- PGGT1B (protein geranylgeranyltransferase type I subunit beta)
- PMVK (phosphomevalonate kinase)
- RABGGTB (Rab geranylgeranyltransferase subunit beta)

Study: PMC3050939
Link: https://pfocr.wikipathways.org/figures/PMC3050939__F3.html
